Organism: Homo sapiens
Source: Harmonizome dataset GO Biological Process Annotations 2015
Set type: biological process

Genes (927):
A2M, ABCA7, ABCE1, ABL1, ACOD1, ACTN2, ADAM15, ADAR, ADARB1, ADIPOQ, ADRA2A, ADRB2, ADRB3, AGT, AHSG, AIDA, AIM2, AIP, AJUBA, AKT1, AKT1S1, AMBP, AMOT, ANAPC1, ANAPC10,
ANAPC11, ANAPC2, ANAPC4, ANAPC5, ANAPC7, ANGPTL3, ANGPTL4, ANK3, ANKRD33, ANO9, ANOS1, ANP32E, ANXA1, ANXA2, ANXA3, ANXA4, ANXA5, APBA3, APC, APCS, APLP2, APOA1, APOA2, APOC1, APOC2,
APOC3, APOE, APP, AQP1, ARFGEF1, ARFGEF3, ARL2, ARPP19, ARRB1, ARRB2, ATP1A2, ATP2B4, ATP5IF1, ATP7A, AURKA, AURKB, AVP, AZIN1, BAG4, BAG5, BAX, BCAS3, BCL2L12, BHLHE40, BICD1,
BIRC2, BIRC3, BIRC5, BIRC6, BIRC7, BIRC8, BMP4, BMP7, BRMS1, BST2, BTAF1, BTRC, BUB1B, BUB3, C3, C5, CAB39, CABIN1, CABP1, CACTIN, CAMK1, CAMK2D, CAMK2N1, CAMK2N2, CAMSAP3,
CAND1, CARD16, CARD17P, CARD18, CARM1, CASP3, CASQ2, CAST, CAT, CAV1, CAV3, CBLC, CCAR2, CCDC8, CCL23, CCM2L, CCR2, CD109, CD27, CD2BP2, CD300A, CD44, CD46, CDC16, CDC20,
CDC23, CDC26, CDC27, CDC42SE1, CDK5RAP1, CDK5RAP3, CDKN1A, CDKN1B, CDKN1C, CDKN2A, CDKN2B, CDKN2C, CDKN2D, CEBPA, CEBPG, CEP43, CERS1, CHCHD10, CHORDC1, CHP1, CIB1, CISH, CLIC2, CLN3, CLN8,
CMKLR1, CMYA5, CNR1, CNR2, CNST, COL28A1, COL4A3, COL6A3, COL7A1, COMMD1, COMMD6, COMMD7, COX11, CPAMD8, CPEB2, CR1, CRB2, CRHBP, CRHR1, CRIM1, CRIPAK, CRTAC1, CRY2, CRYAB, CSK,
CSN2, CSNK2A1, CSRNP2, CSRNP3, CST1, CST11, CST2, CST3, CST4, CST5, CST6, CST7, CST8, CST9, CST9L, CSTA, CSTB, CSTL1, CTNNBIP1, CTTNBP2NL, CYLD, CYP1B1, CYP27B1, CYP2D6, DAB2,
DAB2IP, DAOA, DAP, DBNDD2, DDIT3, DDX3X, DEPTOR, DGKI, DGKZ, DHCR24, DLG2, DLG3, DNAJA1, DNAJB6, DNAJC3, DPEP1, DRD2, DRD3, DRD4, DRD5, DUS2, DUSP1, DUSP10, DUSP14, DUSP16,
DUSP18, DUSP19, DUSP2, DUSP21, DUSP22, DUSP26, DUSP3, DUSP4, DUSP5, DUSP6, DUSP7, DUSP8, DUSP9, DVL1, E2F1, ECM1, EDNRB, EGLN1, EIF4A2, ELFN1, ELFN2, ELL, ENSA, EPB41L5, EPHA1,
EPO, ERRFI1, ESR1, F11R, FABP1, FABP4, FAF2, FARP1, FBXO5, FBXO7, FETUB, FGF12, FICD, FKBP15, FKBP1A, FKBP1B, FLNA, FNIP1, FOXA2, FOXH1, FOXJ1, FOXP3, FOXS1, FURIN, FZD10,
FZD6, FZR1, GABBR1, GABBR2, GADD45A, GADD45B, GADD45G, GALR1, GALR2, GALR3, GAS6, GATA1, GBA1, GCHFR, GCKR, GFI1, GLA, GLIS2, GMFB, GMFG, GMIP, GNAI2, GNAI3, GNAQ, GNAT1,
GNB5, GOLGA2, GPATCH2, GPC3, GPI, GPR87, GPS1, GPS2, GPX1, GRM2, GRM3, GRXCR1, GSK3A, GSK3B, GSTM2, GSTO1, GSTP1, GTPBP4, GZMA, HABP4, HAND1, HAND2, HDAC2, HDAC4, HDAC6,
HERPUD1, HEXIM1, HEXIM2, HEY1, HEY2, HEYL, HGF, HHEX, HIPK3, HMGA2, HMGCR, HMOX1, HMSD, HP, HPN, HRAS, HRG, HRH3, HRH4, HSPA5, HSPB1, HSPBP1, HYAL2, IBTK, ID1,
ID2, ID3, IFI16, IFI6, IFIT1, IFIT2, IGBP1, IGF1R, IL10, IL13, IL1B, IL24, IL6, IL7, ILK, INCA1, INPP5K, INS, INTS1, IPO5, IQGAP1, IQGAP2, IRAK1, IRAK2, IRAK3,
IRS2, ISL1, ITCH, ITGA4, ITGB1BP1, ITIH1, ITIH2, ITIH3, ITIH4, ITIH5, ITIH6, JAK2, JUN, KAT2B, KAT6A, KCNRG, KDM1A, KDM5A, KEAP1, KLF4, KNG1, KNL1, LAMTOR5, LATS1, LATS2,
LAX1, LCN1, LEF1, LEPR, LHX2, LIMK1, LMTK2, LMTK3, LRP5, LRP6, LRPAP1, LRRK2, LTB4R2, LTF, LXN, LYN, MACROH2A1, MAD2L1, MAD2L2, MAP2K5, MAP3K10, MAPK3, MAPK7, MAPK8, MAPK8IP1,
MARF1, MASTL, MBIP, MDFI, MDM2, MEN1, MEPCE, MICAL1, MIDN, MITD1, MLLT1, MMP9, MPHOSPH10, MRTFA, MSX1, MSX2, MT3, MVP, MYO1D, MYOCD, NAIP, NCK1, NCKAP1L, NDFIP1, NDFIP2,
NEDD4L, NEIL1, NEK2, NES, NF1, NF2, NFKB1, NFKBIA, NFKBID, NFKBIL1, NGF, NHERF1, NHERF4, NIFK, NIPSNAP2, NKX3-1, NLE1, NLRC3, NLRC4, NLRC5, NLRP12, NLRP3, NOD2, NOG, NOL3,
NOS1, NOS3, NOSIP, NOTCH1, NPM1, NPR3, NPRL2, NQO1, NR0B1, NR0B2, NR2F2, NUP62, OAZ1, OAZ2, OAZ3, OPRM1, OPRPN, OTULIN, OXA1L, OXSR1, P2RY1, P2RY13, PAK2, PALM, PAM16,
PAPLN, PAQR3, PARK7, PARP10, PAX2, PCDH11X, PCID2, PCIF1, PCSK1N, PCSK9, PDC, PDCD4, PDE6D, PDE6G, PDE6H, PDPK1, PEBP1, PELI1, PER2, PEX14, PEX19, PHACTR1, PHACTR2, PHACTR3, PHPT1,
PI15, PI16, PI3, PIAS4, PICALM, PIF1, PIK3IP1, PIM1, PINLYP, PINX1, PKD2, PKHD1, PKIA, PKIB, PKIG, PKMYT1, PLA2G10, PLA2R1, PLAUR, PLIN5, PLK1, PLN, PLXNB3, PML, POR,
POT1, PPARA, PPARG, PPARGC1A, PPIF, PPM1E, PPM1F, PPME1, PPP1R10, PPP1R11, PPP1R12A, PPP1R14A, PPP1R14B, PPP1R14C, PPP1R14D, PPP1R15A, PPP1R17, PPP1R1A, PPP1R1B, PPP1R1C, PPP1R2, PPP1R26, PPP1R27, PPP1R35, PPP1R36,
PPP1R37, PPP1R8, PPP1R9B, PPP2CA, PPP2R1A, PPP2R5A, PPP4R4, PRDX3, PRDX5, PRKAG2, PRKAR1A, PRKAR1B, PRKAR2A, PRKAR2B, PRKCA, PRKCD, PRKCE, PRKCZ, PRKN, PRKRIP1, PRMT2, PRNP, PROS1, PROX1, PRPSAP1,
PRPSAP2, PSEN1, PSEN2, PSMA1, PSMA2, PSMA3, PSMA4, PSMA5, PSMA6, PSMA7, PSMB1, PSMB10, PSMB2, PSMB3, PSMB4, PSMB5, PSMB6, PSMB7, PSMB8, PSMB9, PSMC1, PSMC2, PSMC3, PSMC4, PSMC5,
PSMC6, PSMD1, PSMD10, PSMD11, PSMD12, PSMD13, PSMD14, PSMD2, PSMD3, PSMD4, PSMD5, PSMD6, PSMD7, PSMD8, PSMD9, PSME1, PSME2, PSME3, PSMF1, PTCH1, PTEN, PTGIS, PTHLH, PTK6, PTN,
PTPA, PTPN1, PTPN6, PTPRC, PTPRF, PTPRJ, PTPRN2, PTTG1, PTX3, PXK, PYCARD, PYDC1, R3HDML, RACK1, RAF1, RAG1, RALB, RANBP2, RASA4, RB1, RBCK1, RBM26, RCC2, RECK, RENBP,
RFFL, RGS14, RGS2, RGS3, RGS4, RHOH, RIMBP2, RLIM, RNF207, RNF34, RNH1, RPS27A, RPS6KA1, RPS6KA3, RRP1B, RSF1, RTKN, RUVBL2, RWDD3, SAG, SCG5, SCGB1A1, SEMA4D, SENP2, SERPINA1,
SERPINA10, SERPINA11, SERPINA12, SERPINA3, SERPINA4, SERPINA5, SERPINA6, SERPINA7, SERPINA9, SERPINB1, SERPINB10, SERPINB11, SERPINB12, SERPINB13, SERPINB2, SERPINB3, SERPINB4, SERPINB5, SERPINB6, SERPINB7, SERPINB8, SERPINB9, SERPINC1, SERPIND1, SERPINE1,
SERPINE2, SERPINE3, SERPINF1, SERPINF2, SERPING1, SERPINH1, SERPINI1, SERPINI2, SET, SETD6, SFI1, SFN, SFRP1, SFRP2, SFRP4, SFRP5, SH2D4A, SH3BP4, SH3BP5, SH3RF1, SH3RF2, SIAH2, SIGIRR, SIN3A, SIRT1,
SLC7A14, SLIT2, SLN, SLPI, SMAD7, SMO, SMPD1, SMYD3, SNCA, SNCB, SNX6, SOCS1, SOCS2, SOCS3, SOCS4, SOCS5, SOCS6, SOCS7, SORL1, SORT1, SOX11, SP100, SPAG9, SPINK1, SPINK13,
SPINK14, SPINK2, SPINK4, SPINK5, SPINK6, SPINK7, SPINK8, SPINK9, SPINT1, SPINT2, SPINT3, SPINT4, SPOCD1, SPOCK1, SPOCK3, SPP2, SPRED1, SPRED2, SPRED3, SPRY1, SPRY2, SPRY4, SRC, SRCIN1, SRI,
SSPOP, STK38, STK39, STUB1, SUFU, SUMO1, SYTL2, TAF3, TAF7, TAOK3, TARBP2, TAX1BP1, TCAF2, TCEAL7, TCF7L2, TDG, TERF1, TERF2, TESC, TEX14, TFAP2B, TFAP4, TFPI, TFPI2, TGFB2,
THBS1, THY1, TIMP1, TIMP2, TIMP3, TIMP4, TIPRL, TLE5, TLR9, TMBIM1, TMBIM6, TMC8, TMED2, TMEM132D, TMEM225, TNF, TNFAIP3, TNFAIP8, TNFRSF4, TNFSF14, TNFSF4, TNK2, TNKS, TNNI3, TNNT2,
TP53, TP73, TRAF3, TRDN, TRIAP1, TRIB1, TRIB2, TRIB3, TRIM21, TRIM27, TRIM37, TRIM40, TSC2, TSKS, TUT4, TWIST1, TWIST2, TXNIP, UBA52, UBASH3B, UBB, UBC, UBE2C, UBE2D1, UBE2E1,
UBN1, UCHL1, UCHL5, UFL1, UGT1A1, UGT1A7, UGT1A8, UMODL1, URI1, USP14, USP17L2, USP33, USP44, USP47, USP7, VEGFA, VIL1, VTN, WAPL, WDR81, WDTC1, WEE2, WFDC1, WFDC10A, WFDC10B,
WFDC12, WFDC13, WFDC2, WFDC3, WFDC5, WFDC8, WFIKKN1, WFIKKN2, WFS1, WNK1, WNT9A, WWP2, WWTR1, XCL1, XIAP, YBX2, YWHAG, ZC3H12A, ZCCHC9, ZFP90, ZFPM1, ZFYVE1, ZFYVE28, ZGPAT, ZNF431,
ZNF462, ZNF675

Gene list: negative regulation of molecular function
Any process that stops or reduces the rate or extent of a molecular function, an elemental biological activity occurring at the molecular level, such as catalysis or binding. (Gene Ontology, GO_0044092)
Link: http://amigo.geneontology.org/amigo/term/GO:0044092
